GAD Gene-Disease Associations
Organism: Homo sapiens
Source: Harmonizome
Gene-disease associations curated from genetic association studies

## dermatitis, allergic contact;
Genes: IL1RN, TNF

## hellp syndrome
A severe pre-eclampsia characterized by hemolysis, elevated liver enzyme and low platelet count. (Human Disease Ontology, DOID_13133)
Genes: LEPR, MTHFR, NR3C1, VEGFA

## substance dependence, antisocial
disease cluster belonging to disease group chemdependency (Genetic Association Database)
Genes: HTR1B

## autoimmune diseases; retroperitoneal fibrosis
disease cluster belonging to disease group immune (Genetic Association Database)
Genes: HLA-A, HLA-B, HLA-DRB1, TNF

## suicide; personality disorders
disease cluster belonging to disease group psych (Genetic Association Database)
Genes: COMT

## alcoholism; flushing
disease cluster belonging to disease group chemdependency (Genetic Association Database)
Genes: ALDH2

## betel-associated oral carcinoma
disease cluster belonging to disease group cancer (Genetic Association Database)
Genes: FHIT

## range of clinical phenotypes
disease cluster belonging to disease group other (Genetic Association Database)
Genes: CRX

## infertility; ovarian hyperstimulation syndrome
disease cluster belonging to disease group reproduction (Genetic Association Database)
Genes: CYP19A1, FSHR

## delusional disorder
A psychotic disorder that involves an uncommon psychiatric condition in which patients present with circumscribed symptoms of non-bizarre delusions, but with the absence of prominent hallucinations and no thought disorder, mood disorder, or significant flattening effect. (Human Disease Ontology, DOID_778)
Genes: DAOA, SLC6A3

## epilepsy; hyperhomocysteinemia
disease cluster belonging to disease group neurological (Genetic Association Database)
Genes: MTHFR

## asthma; bronchiolitis
disease cluster belonging to disease group immune (Genetic Association Database)
Genes: TLR4

## postoperative complications
Genes: APOE, CCR2, CCR5, LTA, NOS2, TNF

## degenerative arthropathy ; hemochromatosis; osteoarthritis
disease cluster belonging to disease group metabolic (Genetic Association Database)
Genes: HFE

## angiotensin-converting enzyme inhibitors
disease cluster belonging to disease group other (Genetic Association Database)
Genes: ACE

## response to iloperidone treatment (qt prolongation)
disease cluster belonging to disease group pharmacogenomic (Genetic Association Database)
Genes: CELF4, CERKL, NRG3, NUBPL, PALLD, SLCO3A1

## frontotemporal dementia; movement disorders; progressive supranuclear palsy; supranuclear palsy, progressive
disease cluster belonging to disease group neurological (Genetic Association Database)
Genes: GRN, MAPT

## bronchiolitis obliterans; graft vs host disease
disease cluster belonging to disease group unknown (Genetic Association Database)
Genes: NOD2

## hemochromatosis; polycythemia vera
disease cluster belonging to disease group hematological (Genetic Association Database)
Genes: HFE

## hypertension; atherosclerosis
disease cluster belonging to disease group cardiovascular (Genetic Association Database)
Genes: KL

## tacrolimus and cyclosporine
disease cluster belonging to disease group renal (Genetic Association Database)
Genes: ABCB1, CYP3A5

## fam hyperbetalipoproteinaemia; hyperlipoproteinemia type ii; translocation, genetic
disease cluster belonging to disease group metabolic (Genetic Association Database)
Genes: APOB, LDLR

## alcohol abuse; neuroticism
disease cluster belonging to disease group chemdependency (Genetic Association Database)
Genes: GABRA6, SLC6A4

## kaposi sarcoma
A connective tissue cancer that derives_from lymphatic endothelium, and derives_from spindle cells, results_in_formation_of vascular channels that fill with blood cells, has_material_basis_in Human herpesvirus 8 (HHV8). (Human Disease Ontology, DOID_8632)
Genes: IL6

## asthma; tremor
disease cluster belonging to disease group immune (Genetic Association Database)
Genes: ADRB2

## ataxia; fragile x syndrome; huntington disease; tremor
disease cluster belonging to disease group unknown (Genetic Association Database)
Genes: FMR1

## inflammatory urogenital disease
disease cluster belonging to disease group immune (Genetic Association Database)
Genes: TAP1, TAP2

## asthma. bhr. total ige. spt
disease cluster belonging to disease group immune (Genetic Association Database)
Genes: SERPINA3

## hyperhomocysteinemia; liver cirrhosis
disease cluster belonging to disease group metabolic (Genetic Association Database)
Genes: MTHFR

## serum creatinine
disease cluster belonging to disease group hematological (Genetic Association Database)
Genes: COL22A1, SYT1

